ABplpaap
Caenorhabditis elegans, Alliance of Genome Resources curated wild-type expression

embryonic cell

Identifier: WBbt:0006077
Parent terms: is a embryonic cell

Genes expressed here (6):
- cnd-1 (Neurogenic differentiation factor 1): (Nematoda Life Stage, in situ reporter) PMID:18587405
- egl-18 (Putative transcription factor egl-18): (Nematoda Life Stage, in situ reporter) PMID:11532911
- elt-6 (Transcription factor elt-6): (Nematoda Life Stage, in situ reporter) PMID:11532911
- hlh-2 (Helix-loop-helix protein hlh-2): (Nematoda Life Stage, immunohistochemistry) PMID:9187144
- pes-1 (Forkhead box protein pes-1): (Nematoda Life Stage, in situ reporter) PMID:8162851
- ten-1 (EGF-like domain-containing protein;Teneurin-1;Tox-GHH domain-containing protein): (Nematoda Life Stage, in situ reporter) PMID:15936327
